Rupatadine
Homo sapiens, DSigDB

Evidence: text mining of abstracts

Genes named with it (1):
- IL13 (interleukin 13): PMID 20487631, 23384091, 21548452, 23826741, 22541046, 21162645
